zona limitans intrathalamica formation
Rattus norvegicus, Gene Ontology annotations

The formation of the narrow stripe of cells that lies between the prospective dorsal and ventral thalami. This boundary contains signals that pattern the prethalamic and thalamic territories of the future mid-diencephalon.

Identifier: GO:0022006
Synonyms: zli biosynthesis; zli formation
Parent terms: is a formation of anatomical boundary; part of rostrocaudal neural tube patterning
Aspect: biological process
Evidence codes: IDA direct assay

Genes annotated directly (1):
- Shh (sonic hedgehog signaling molecule): involved in, IDA PMID:25281935
